microRNA set: ZMYND11
Species: Homo sapiens
Database: miEAA, miRTarBase mature

microRNAs (25):
hsa-miR-10b-5p hsa-miR-125b-5p hsa-miR-138-5p hsa-miR-1468-3p hsa-miR-192-5p hsa-miR-19a-3p hsa-miR-19b-3p hsa-miR-215-5p hsa-miR-222-3p hsa-miR-27b-3p hsa-miR-324-5p hsa-miR-361-5p hsa-miR-4484 hsa-miR-4698 hsa-miR-4747-5p hsa-miR-5196-5p hsa-miR-548aj-5p hsa-miR-548an hsa-miR-548aw hsa-miR-548f-5p hsa-miR-548g-5p hsa-miR-548q hsa-miR-548x-5p hsa-miR-6768-3p hsa-miR-6828-5p
